Curated Gene Ontology annotations of one organism
Evidence codes: IDA direct assay

carbonate dehydratase activity (molecular function, GO:0004089)
- NEC1 (Carbonic anhydrase Nec1): enables, IDA PMID:35074876

catalase activity (molecular function, GO:0004096)
- NEC2 (Ferritin-like catalase Nec2): enables, IDA PMID:35074876

hydro-lyase activity (molecular function, GO:0016836)
- NEC1: enables, IDA PMID:35074876

hydrogen peroxide catabolic process (biological process, GO:0042744)
- NEC2: involved in, IDA PMID:35074876

one-carbon metabolic process (biological process, GO:0006730)
- NEC1: involved in, IDA PMID:35074876

Organism: Nesocodon mauritianus
